# Esophagitis

Organism: Homo sapiens
Source: miEAA, miRWalk Diseases mature

microRNAs (1):
- hsa-miR-296-5p
